paranodal junction
Danio rerio, Gene Ontology annotations

A highly specialized cell-cell junction found in vertebrates, which forms between a neuron and a glial cell, and has structural similarity to Drosophila septate junctions. It flanks the node of Ranvier in myelinated nerve and electrically isolates the myelinated from unmyelinated nerve segments and physically separates the voltage-gated sodium channels at the node from the cluster of potassium channels underneath the myelin sheath.

Identifier: GO:0033010
Synonyms: axoglial septate junction; paranodal axoglial junction; paranodal septate junction
Parent terms: is a cell-cell junction
Aspect: cellular component
Evidence codes: IEA electronic annotation; ISS sequence or structural similarity

Genes annotated directly (3):
- cntnap1 (contactin associated protein 1): located in, IEA
- cntnap2a (contactin associated protein 2a): located in, IEA
- sirt2 (sirtuin 2 (silent mating type information regulation 2, homolog) 2 (S. cerevisiae)): located in, ISS
